[4Fe-4S] cluster assembly
Xenopus laevis, Gene Ontology annotations

The incorporation of four iron atoms and four sulfur atoms into an iron-sulfur cluster.

Identifier: GO:0044572
Synonyms: 4Fe-4S cluster assembly
Parent terms: is a iron-sulfur cluster assembly
Aspect: biological process
Evidence codes: IEA electronic annotation; ISS sequence or structural similarity

Genes annotated directly (4):
- nfs1.L (NFS1 cysteine desulfurase L homeolog): acts upstream of or within, IEA
- iscu.L (iron-sulfur cluster assembly enzyme L homeolog): acts upstream of or within, IEA
- fdx2.L (ferredoxin 1-like L homeolog): acts upstream of, ISS
- iscu.S (iron-sulfur cluster assembly enzyme S homeolog): acts upstream of or within, IEA
